H513
Homo sapiens, Harmonizome dataset COSMIC Cell Line Gene CNV Profiles

cell line derived from -666 (Catalogue of Somatic Mutations In Cancer)

Set type: cell line
Association: gene-cell line associations by copy number variation of gene across cell lines
Measurement: copy number variation by microarray

Low copy number (5):
HARBI1, AMBRA1, GSTTP2, LOC391322, GSTT1
